Organism: Homo sapiens
Source: Harmonizome dataset DepMap CRISPR Gene Dependency
Set type: cell line
Association: gene-cell line associations by sensitivity of cell line to gene knockdown
Measurement: relative cell proliferation

Genes (910):
SLURP1, PIERCE1, ADGRB1, LRRC24, MXD3, MOGAT2, LY6K, TRPS1, MAFA, ARHGEF35, SLURP2, PPP1R16A, SFRP1, PLAA, RNF5, FOXH1, SLCO2B1, PGM2L1, RPS6KB2, ZNF7, TSPAN17, ESR1, C5orf47, LLGL2, OR4D6,
DPP3, MRGPRE, RARA, ZNF696, PARP10, EIF4E1B, ADPRHL1, ACTN4, HPRT1, CD53, RBBP8NL, ADAM32, GAL3ST3, LYPD2, SLC34A1, LMAN2, SPDEF, RTP1, TAB2, XRRA1, CD248, TACC1, ARC, DTX4, MRGPRD,
MPEG1, HTRA4, TIGD5, UBP1, CHRM2, CYP11B2, TMEM63B, B3GNT1, UIMC1, CATSPERQ, CBY3, SCRIB, C8orf82, IFNA14, MRGPRF, TMEM250, ARHGAP35, CHAMP1, NAXE, FCN2, GPIHBP1, TRIM52, ZFP57, GML, DIP2A,
EFHD1, FIBP, ERLIN2, TCF19, PLEC, SESN2, DGAT1, TNIP2, MEGF9, XPNPEP1, ZNF703, ZFP41, RAB24, TOP1MT, USP14, OR2AT4, NKX6-3, BBS1, SHARPIN, ASH1L, PYCR1, GAL, SPHK2, GLI4, LCN8,
AKR1D1, OR5A1, CNOT6, YIF1A, KIAA1191, NRBP2, ZYX, RASA3, PSCA, SERP2, SYT12, AP5B1, TMEM276, PHF21B, ZNF200, SQSTM1, LAPTM4B, CCDC166, OR2Y1, PGBD2, FCHSD1, CPT1A, ODAD1, OR2A25, SLC29A2,
MLYCD, MIB2, C8G, TNXB, ASF1B, TRAP1, LSM1, PNP, RAB26, GRINA, GATA3, TLE5, FGF4, TRIM59, UGT2B7, INKA2, FAM120C, LTC4S, TMEM87A, MROH1, RENBP, TMEM134, ZSCAN10, FOXA1, SLC52A2,
TMEM18, MOV10L1, CASZ1, MAML1, OC90, GIPC3, SH3PXD2B, SLC6A16, TNIP1, GID8, SIPA1, HMOX2, GFUS, SNCB, PIP, ZNF672, RHOD, TFAP2A, OLFM4, CCDC9B, TPMT, ZDHHC24, CRELD2, RUSC1, SCHIP1,
FAM131B, DUSP8, CLDN6, TIGD3, OAS1, FSTL4, SNED1, ZBTB9, PACS1, PCGF3, PCDHA4, DGKE, COMMD5, EEF1D, GPRIN1, ANHX, STAR, OLFM1, CNTROB, KDM3B, ITGA8, ZNF250, DCUN1D2, H3C2, TCIRG1,
LHFPL5, BCL2L10, GNG13, ZNF652, IL13, IHH, GOLGA4, SETMAR, ARSI, LRATD1, PSORS1C2, KCNE5, SCGB3A2, RABL2B, GDF9, NOXA1, USP21, ARHGDIA, SIMC1, FAM89B, CCDC69, PAEP, CORO7, CSNK1G2, CACNA1B,
SECTM1, A1BG, TRPM2, PHYKPL, FAM110A, SYPL2, ZNF195, CNTF, CMPK2, SLC45A2, SLC25A45, TLX1, SS18L1, HK3, ZMAT4, BICDL2, TRIM69, TCFL5, C5orf24, CST6, FCN1, TNFRSF12A, MAP3K7, TNFRSF11A, NAXD,
C8orf33, MISP, NKX2-5, SYNGAP1, GRM6, SPINK7, ASB13, NPRL2, PDE6B, MAGEA4, PDLIM4, CLTB, OR2V2, CREBBP, TMEM198, ZNF410, CDIP1, CCNY, IFNB1, CAMK2A, NCR2, KAT6A, PAXX, HYAL1, TOP6BL,
ZNF627, CRBN, MCHR1, MED13, KCNK9, COL6A2, RHPN1, LGR6, MICB, RNF169, DIXDC1, CHKB, BOD1, NAPRT, CTSF, LCN6, MBP, CXCR2, SH3BP5L, WWC1, ZNF460, SPP1, RIN1, EXOC3L1, TOM1,
ZNF398, PLPBP, RCE1, HIPK1, NES, N4BP3, CRY1, TMEM43, TOLLIP, PRDM15, CTSW, ZNF263, TSNARE1, MEAK7, HGFAC, CCDC78, PSG9, OAS2, CNIH2, RNF14, CTTN, UBALD1, DPP7, SLC35D3, CCDC13,
PCDHB7, GAST, STPG3, CDC42EP2, LETM2, GRHL2, CUTA, HENMT1, WDR47, OR10G2, ARHGAP39, LHX4, TMED4, FN3K, SCRT1, MUC6, OR4E2, PPIB, AVPR2, SLC6A17, SLITRK3, C16orf89, FOXN4, EMP2, ZNF573,
STK25, RHOXF2B, RHBDL1, TCAF1, ACAP2, DLEU7, MYO1H, SLC22A23, CLDN4, ZNF226, OGFR, FAM91A1, CYP2U1, FGF19, SPATA2, ZSCAN29, UBL4B, FRG2B, AGAP1, SLC34A3, PLCD1, GBA1, MAPK15, GAS6, TOR4A,
USP11, EIF4EBP1, MNT, CUL7, ZNF623, ZFP62, SERPINE1, UPF3A, ZNF34, TMEM176B, CLPS, C2CD5, MYDGF, BGN, TBC1D22A, NPR1, C9orf43, NTAQ1, OSBPL2, SNX32, DISP2, ANKRD33, PAQR6, APBB3, ZCWPW2,
SH3BGRL3, EXOG, PLEKHG4B, PGGHG, GNS, CLPSL2, CHIA, D2HGDH, ZNF213, WBP1L, CSDC2, ZNF16, STIM1, LCN15, PITPNM1, DFFB, BDH2, RSAD2, GALR1, MYEOV, PDGFA, PREP, NTNG2, PLPP5, DDHD2,
ILKAP, ZNF174, PRR7, USH1G, CHRDL2, OR1C1, KCNG2, UBE2Q1, PEX39, RAB37, FRYL, ZC3H3, ATP4B, C6orf120, GRK6, SFRP4, LATS2, JMJD8, LYPLA2, TBC1D16, OR2A2, GPR3, GLIS2, RNF166, GLS2,
GPR132, CSF2, IFNA1, GSTP1, SLC52A1, TREM2, OR52K2, ZNF446, HPCA, PAK6, ATP2B2, POTEC, ARMC12, HACL1, BIRC2, LAMP1, TANK, CLN5, KDM7A, ADAM18, ARRB1, ZSCAN9, LYLDT1, ZNF704, LCN10,
LY6H, ANGEL1, CREBRF, SACK1H, ASTE1, GTF2I, CCDC127, FBXL6, OR5AN1, ZNF674, MOG, CYB561D1, POMC, CEP104, NRBF2, SPAG17, SLC29A3, APOL3, H2AC21, SNX22, TBC1D22B, LMCD1, CIB4, SIGLEC12, SPRN,
SOD3, LRG1, INS, ZBTB7B, POMGNT2, FBXW7, HCN2, ACAD10, IGHMBP2, F3, DOK3, KRTCAP2, PRSS27, LAMP3, PAQR4, NUP210L, TMEM94, CNOT8, ANKRD61, TMEM240, CEP43, GPR180, CHRNA6, TRIM10, PROZ,
AGER, OTOP2, GPR68, SLC9D1, ARPP21, C1QTNF3, TMCC3, SLC13A4, KCNA10, IL32, RERE, C1QTNF12, PDE6D, RAB35, H3C1, IFNA6, ADRB3, SYCE1, FOXK1, CFD, CHRNB3, MFSD11, ACSM2A, GHDC, LDB1,
OR52J3, COX7A2L, CORO1B, BRPF1, OR9K2, TMEM201, ADAMTSL2, KCNK7, AOC1, ST6GAL1, IFITM5, SH3TC2, THEM6, TICAM2, DXO, COX8C, JPT2, MMRN2, KNOP1, DUOXA2, PECR, SLC2A7, FANCD2OS, IFITM2, AP3M2,
CFAP141, PRSS33, MTHFR, ATG101, FOXJ2, ADAM9, NXPH1, OR52N4, ASB6, NHERF4, SIRPB1, PTGIS, XXYLT1, TNFRSF4, PCDHA1, PDCD6, CRYGB, DLG3, IFNA4, CASKIN1, LDLRAD4, SYNGR2, KCNJ10, CARNS1, CYBC1,
EOLA1, APOL6, ACRV1, GSTZ1, SRPK3, ADCK1, DNM1, KRT10, UBN2, HADH, ABCA2, OTC, ADAP1, KRTAP10-2, ZFYVE19, RAX2, ACAP3, PITX1, LRRC73, HMGB2, RRAGD, FKBP1B, CCDC85B, IZUMO3, TPSG1,
TRIM35, PCDHGB4, ZNF805, PLEKHM2, GGT6, TOB1, OR2M7, MAGEA6, UBB, MFAP3L, ARMCX6, PROB1, IDS, DRC2, PACS2, NEIL3, XIRP1, C2orf72, PPP6R1, OR5A2, OSGIN1, CDA, LILRA2, GPSM3, LRRFIP2,
CLRN3, SESN1, CTAGE9, SLC23A1, APBA3, OR8K1, EVI5, MAF1, CIMAP1A, MUC20, ATG9A, RPS6KA5, ACAD11, COL4A4, MIER2, ENTREP3, CHRNG, KEAP1, OR10P1, FNDC7, ATP6V0A4, CASS4, SERINC4, RPRD2, SLC25A20,
ANKRD7, TRPV6, THAP4, GSN, CDK5R2, NSG2, RARRES2, FAM53C, MYBPHL, FBXO11, TMCC1, NEU2, ANO1, MEX3C, SDC1, OR1M1, TRIM41, KLHL30, ALOX15, TULP2, HDAC10, NELL1, TEPSIN, VDR, DSE,
ATG5, NPFF, GANC, APOM, FAM177A1, ZNF346, ZNF775, EID2B, FADD, SLC44A3, DDR1, CDHR3, ITPR3, SLC28A1, OR2AG2, RBL2, CYP11B1, DEFB126, NOXO1, XKR6, MIF4GD, CDC25B, FSCN3, TSSK3, PNMA8A,
HAPLN2, OGG1, MIB1, SYTL4, UBTD2, PSPN, TFPT, ST6GALNAC4, SPTBN2, TTYH2, ZNF222, BBLN, UBXN11, SLC27A3, TPM3, DPH7, TPRG1L, PRDM4, SLC26A11, TTC14, DCAF15, LATS1, TAFA3, SDHA, FAM194C,
MYADM, GPR20, RHOG, TM2D2, UGT1A3, BRMS1, GSE1, TLN2, ZBTB12, NAGPA, IL9R, HMG20B, THSD1, FBXO2, HECTD1, CRABP1, KRTAP19-3, CIPC, CCS, TRAF2, CYP1B1, GIMAP5, BRI3, ALDH3B2, RESP18,
PHLDA2, TAS2R4, CSNK1D, ERP27, BOK, FHOD1, TEX22, DIO3, ATXN3, MXRA7, DPYSL3, FBXL22, RGS19, YIPF3, IGSF5, TMIGD3, ZNF789, NEU3, IVD, AMHR2, AMOTL2, AK3, RHBDF1, TAS1R2, ZKSCAN3,
HSD17B12, DAPK2, OR10AD1, HNRNPH3, PLEKHN1, PCDHA7, MTSS1, TMEM200A, AAK1, PPEF1, RECQL5, PRKD2, PSME1, PRAP1, INSL4, NPAS4, HLA-DMB, FBXW9, ANP32A, ANKRD16, RSBN1, PDE11A, FOXB1, TMT1A, RAB20,
CCDC87, SYNE1, DSEL, MLC1, ZNF467, WDR20, OTOS, MAEA, SLC9B2, DCC, CDK18, SLC66A2, TMEM52, THTPA, GPC6, KIF19, COL28A1, GPAA1, CLDN20, SPATS1, GSTM4, SSR4, REPIN1, CPSF7, ASPG,
NUP37, RNF139, INHBC, ANKHD1, IFI27, OR2AE1, FAM163A, ADAM15, STARD8, SP7, APH1B, TESMIN, CANX, LY6E, DAAM1, CDC42SE1, CPNE9, FN3KRP, B3GALT4, PDE6C, ARRDC1, ARMCX4, OXGR1, S100A11, PRKAG1,
CHFR, PRR35, DUSP21, PCDHGC5, TRIM46, PROP1, IL17C, EXOC7, SNAI3, NTMT1, ZNF835, LY6D, SYNGR3, TMEM220, TAGLN2, CHKA, SNX30, TMEM35B, SAMD4B, UVSSA, YY1AP1, TPGS1, APOC1, KCNK18, CAPN3,
HPGD, RHOT2, SCT, KLHL12, HDGFL2, IMPG1, TRIM65, PCK2, SMO, CPVL

Set: CAMA1
Link: https://depmap.org/portal/cell_line/ACH-000783
